Set: oropharynx cancer
Species: Homo sapiens
Database: Harmonizome dataset DISEASES Text-mining Gene-Disease Association Evidence Scores
Description: A pharynx cancer that is located_in the oropharynx. (Human Disease Ontology, DOID_8557)
Set type: disease
Association: gene-disease associations from automated text-mining of biomedical literature
Measurement: association by text-mining

Genes (98):
CDKN2A, CD6, MMP8, TP53, GP5, EGFR, DELEC1, VPS37A, NAE1, B4GALT5, SERPINB3, RRM2B, PART1, NEIL2, CCND1, MDM4, SSNA1, ANKRD11, PIK3CA, LRIG2, TYMP, OAF, PMAIP1, SCN10A, RRM2,
ART1, GP6, TRRAP, SLC10A1, GNB1L, NEIL1, AMY1C, AMY1A, AMY1B, ERCC4, GSTP1, NPY1R, LRIG1, ITGA2, MIR107, RBBP4, CRTC1, UMPS, IGLV3-10, CLPTM1L, MAML2, TP73, SMC1B, FGF7, GSTM1,
SHC2, IGF1R, NPTXR, INTS11, STMN1, ARHGEF16, KRT15, BBC3, GSTM3, FHIT, ASPN, CNN1, MTA1, DLL1, SMUG1, MVP, MYBL2, GSTT4, GSTT1, MDM2, RCC1, MIR146A, ETS2, ZNF135, CD22,
CKB, MLXIPL, PHB1, LDHC, BIRC5, FXYD5, GSTA3, GSTA2, GSTA4, MET, ASS1, SLC5A7, GSTA1, APP, TYMS, LEF1, ROS1, RBL2, AKT1, DSP, CD27, EPHX1, NOTCH1
